Organism: Homo sapiens
Source: Harmonizome dataset HMDB Metabolites of Enzymes
Set type: metabolite
Association: protein-metabolite associations by manual literature curation
Measurement: association by literature curation

Genes (34):
- APOA1 (apolipoprotein A1)
- APOA4 (apolipoprotein A4)
- APOA5 (apolipoprotein A5)
- APOB (apolipoprotein B)
- APOC3 (apolipoprotein C3)
- APOE (apolipoprotein E)
- CD36 (CD36 molecule (CD36 blood group))
- CEL (carboxyl ester lipase)
- CES1 (carboxylesterase 1)
- CETP (cholesteryl ester transfer protein)
- CPT1A (carnitine palmitoyltransferase 1A)
- CPT1B (carnitine palmitoyltransferase 1B)
- CPT2 (carnitine palmitoyltransferase 2)
- DGAT1 (diacylglycerol O-acyltransferase 1)
- DGAT2 (diacylglycerol O-acyltransferase 2)
- LIPA (lipase A, lysosomal acid type)
- LIPC (lipase C, hepatic type)
- LIPE (lipase E, hormone sensitive type)
- LIPF (lipase F, gastric type)
- LIPG (lipase G, endothelial type)
- LPL (lipoprotein lipase)
- MGLL (monoglyceride lipase)
- MOGAT1 (monoacylglycerol O-acyltransferase 1)
- MOGAT2 (monoacylglycerol O-acyltransferase 2)
- MOGAT3 (monoacylglycerol O-acyltransferase 3)
- MTTP (microsomal triglyceride transfer protein)
- P4HB (prolyl 4-hydroxylase subunit beta)
- PLB1 (phospholipase B1)
- PNLIP (pancreatic lipase)
- PNLIPRP1 (pancreatic lipase related protein 1)
- PNLIPRP2 (pancreatic lipase related protein 2 (gene/pseudogene))
- PNPLA3 (patatin like domain 3, 1-acylglycerol-3-phosphate O-acyltransferase)
- PNPLA4 (patatin like domain 4, phospholipase and triacylglycerol lipase)
- SLC27A1 (solute carrier family 27 member 1)

Gene list: TG(20:1(11Z)/22:6(4Z,7Z,10Z,13Z,16Z,19Z)/22:1(13Z))
Link: http://www.hmdb.ca/metabolites/HMDB50834
